# chronic venous insufficiency

Organism: Caenorhabditis elegans
Source: Alliance of Genome Resources disease annotations
Evidence codes: IEA electronic annotation

A venous insufficiency that is characterized by lower extremity swelling, hyperpigmentation, pruritus and venous ulceration caused by blood pooling in the veins.

Associated genes (3):
- ctl-1 (Catalase-2): marker via orthology, IEA based on CAT (Hsa)
- ctl-2 (Peroxisomal catalase 1): marker via orthology, IEA based on CAT (Hsa)
- ctl-3 (Catalase): marker via orthology, IEA based on CAT (Hsa)

Identifier: DOID:0050853
Synonyms: Chronic Venous Disease; Chronic Venous Insufficiencies
Parent terms: is a venous insufficiency
